# bile acid:sodium symporter activity

Organism: Bos taurus
Source: Gene Ontology annotations
Aspect: molecular function
Evidence codes: IBA biological aspect of ancestor

Enables the transfer of a solute or solutes from one side of a membrane to the other according to the reaction: bile acid(out) + Na+(out) = bile acid(in) + Na+(in).

Genes annotated directly: enables, IBA (4):
- LOC540841 (solute carrier family 10 (sodium/bile acid cotransporter), member 6)
- SLC10A2 (solute carrier family 10 member 2)
- SLC10A3 (solute carrier family 10 member 3)
- SLC10A6 (solute carrier family 10 member 6)

Identifier: GO:0008508
Synonyms: sodium/bile acid symporter activity
Parent terms: is a organic acid:sodium symporter activity; is a bile acid transmembrane transporter activity; is a secondary active monocarboxylate transmembrane transporter activity
